Organism: Homo sapiens
Source: ChEA3 tissue library, skin
Content: genes co-expressed with the factor in samples of this tissue

Co-expressed genes (300):
RP11-849F2.7, SNX6P1, RP11-344N17.15, RP11-344N17.3, RP4-800G7.3, RP11-613H2.3, RPL29P24, ZRANB3, RNASE3, ZNF487, MAPRE1P3, RP11-316M21.9, TPMTP3, CTC-512J12.6, SSX9P, OR2S1P, RNASE2, PARPBP, CTB-31N19.4, RP11-8L18.3, PTP4A2P1, RPL7P60, CCNB1IP1P1, HMGB3P23, AC003005.4,
BRD8, WHAMMP2, BCO1, RP11-644F5.10, ACBD7, BAK1P1, PLA2G12AP1, WDR31, CEP57L1P1, ZNF876P, MTND5P26, ZYG11A, PAAF1, ZNF660, LGSN, ZNF599, EPHX4, CCDC144CP, RP11-401N16.2, DUTP2, SLC28A2, NCAPD2P1, CEACAM22P, FRRS1L, GUSBP8,
ABCC13, ATCAY, ABHD1, OR13C6P, RP11-286N22.8, ZNF329, PTCHD1, NCMAP, WHAMMP3, CIDECP1, PSPN, ZNF766, CTRC, TMT1B, RP11-451F20.1, LILRA2, ZNF169, UGT2B15, DGKB, PTGR2, SYT5, GEMIN6, ZNF738, RP11-583F2.1, CUTC,
CHST6, ZNF556, DNAJA1P5, DFFB, P2RX6P, RIOK2, CEP63, FASTKD3, NOC2LP2, ZNF620, ZNF321P, FCAR, PHLPP2, PRR19, MTERF1, TMPRSS11BNL, GS1-257G1.1, ZNF114, ATP1B4, SPMIP5, PHB1P8, BZW1P1, MYT1L, ADGRG2, KCNC2,
TERB1, AZU1, RP11-208P4.1, ZNF382, OR51E2, PPP5D1P, DNAJC22, HDIP1, HAMP, ZNF843, VTA1, AC016712.1, AC063976.7, SLC36A2, CALM2, NPFFR1, ZNF619, AC156455.2, LIX1, BEND2, DRAXIN, MEFV, RP11-804M7.1, CTA-714B7.4, TTC16,
KLB, POU5F1P5, WDR17, SRP9, TMPRSS12, ZNF674, SCIMP, ZNF665, BCL2L15, RPS6P20, HMGB1P39, PSTK, FAM227A, ART4, C5AR2, ASB18, WDR93, CXorf38, MRPS17P1, RP5-1000K24.2, GALR1, ZNF793, FAM9C, SAG, NLRP12,
SLC7A9, CIROZ, CTCFL, HCAR1, RP11-468H14.1, THUMPD1, PTGES3L, PDE4C, ZNF850, CTD-2542C24.2, BNIP2, RP11-466F5.6, ZBTB8B, TECRL, YWHAQP5, CEP76, ADPRM, GRK7, ZNF774, IMMP1L, RP11-307A17.2, RP11-169L17.3, CHRNA7, KCNA7, SLIRP-OT1,
RIMKLA, NOS2P3, ADGRD2, RP11-359H3.1, CYP3A43, WNT9B, ZNF713, TCF23, CRX, SVOP, AC009967.3, ARMC1, ACOXL, EXOSC2, RP11-562I5.2, CFAP92, ARB2A, NMNAT1, CYP1A2, ZNF724, NAA16, FAM161A, QTRT2, SLC25A6P3, CA5A,
DYNC2LI1, PANO1, DOCK8-AS1, RPL32P9, ZNF829, CTC-539A10.7, FAM74A4, KIR3DX1, ZNF486, SIGLEC11, SKP1, SGTB, ZCCHC8, TMC2, STAR, APPBP2, SEPTIN14, ATP1A4, TMA16P1, RRN3P1, MDS2, ADAM3A, RIMS2, BNIP3P37, SULT2A1,
VENTXP4, RP11-124D2.7, SPIB, RP11-153M7.3, ZFP14, KBTBD12, SLC26A8, IAPP, ECI2, CCDC198, CYP17A1, ANKRD30B, KCNE1, MRLN, CYCSP5, NPAP1, RP11-586D19.1, KRABD2, GABRG3, NUP107, GS1-531I17.2, RP11-229P13.2, PGAM1P5, SRSF3, HAUS2,
RP11-1016B18.1, TFPI, C2orf81, COL28A1, UPB1, ZDHHC8BP, RP11-925D8.1, MTFMT, FFAR4, AC110926.4, BCL2L14, ASRGL1, TMEM213, LRRC34, TTC6, AP006285.1, AP006285.2, ADAMTS7P4, MOBP, ADH4, ANKRD62, ANXA13, RP11-678G14.5, MKRN9P, RP11-44D5.1,
NIBAN3, WDR12, ZNF385C, ZG16, CDH7, ETF1P2, HYPK, WBP2NL, TEX56P, CTB-20D2.1, ESCO2, METTL2B, LRRC49, ABRAXAS1, CBX5P1, CCDC27, TRAPPC2, PPIL3, BOLL, PTBP2, EFHB, NUDT6, RP11-77H9.1, GAREM2, EYS

Transcription factor: ZSCAN12 (zinc finger and SCAN domain containing 12)
